# glycerol kinase activity (GO:0004370)

Organism: Homo sapiens
Source: miEAA, GO Annotations indirect mature

microRNAs (2):
hsa-miR-10b-5p, hsa-miR-132-3p
